# RAB10

Organism: Homo sapiens
Source: miEAA, NPInter mature

microRNAs (203):
hsa-miR-103a-2-5p, hsa-miR-106a-3p, hsa-miR-106b-3p, hsa-miR-107, hsa-miR-10b-3p, hsa-miR-1184, hsa-miR-1236-3p, hsa-miR-1248, hsa-miR-1253, hsa-miR-1277-3p, hsa-miR-1283, hsa-miR-1284, hsa-miR-129-2-3p, hsa-miR-1301-3p, hsa-miR-1303, hsa-miR-1305, hsa-miR-130a-3p, hsa-miR-130b-3p, hsa-miR-1323, hsa-miR-1324, hsa-miR-135a-3p, hsa-miR-135a-5p, hsa-miR-135b-3p, hsa-miR-138-1-3p, hsa-miR-139-3p,
hsa-miR-140-3p, hsa-miR-142-3p, hsa-miR-143-3p, hsa-miR-146b-5p, hsa-miR-148a-3p, hsa-miR-148b-3p, hsa-miR-149-3p, hsa-miR-152-3p, hsa-miR-1537-3p, hsa-miR-15a-3p, hsa-miR-15b-3p, hsa-miR-15b-5p, hsa-miR-16-1-3p, hsa-miR-17-3p, hsa-miR-181a-2-3p, hsa-miR-188-3p, hsa-miR-195-3p, hsa-miR-196a-3p, hsa-miR-196b-3p, hsa-miR-198, hsa-miR-199a-3p, hsa-miR-199b-3p, hsa-miR-19a-3p, hsa-miR-19b-1-5p, hsa-miR-19b-2-5p,
hsa-miR-204-5p, hsa-miR-205-3p, hsa-miR-2052, hsa-miR-20a-3p, hsa-miR-20b-3p, hsa-miR-211-5p, hsa-miR-219a-2-3p, hsa-miR-219a-5p, hsa-miR-221-3p, hsa-miR-223-3p, hsa-miR-224-3p, hsa-miR-25-3p, hsa-miR-26a-1-3p, hsa-miR-26a-2-3p, hsa-miR-28-3p, hsa-miR-298, hsa-miR-299-3p, hsa-miR-29a-3p, hsa-miR-300, hsa-miR-301a-3p, hsa-miR-301b-3p, hsa-miR-302a-3p, hsa-miR-302b-3p, hsa-miR-302c-3p, hsa-miR-302d-3p,
hsa-miR-302e, hsa-miR-3119, hsa-miR-3123, hsa-miR-3133, hsa-miR-3137, hsa-miR-3139, hsa-miR-3140-3p, hsa-miR-3145-3p, hsa-miR-3150a-3p, hsa-miR-3153, hsa-miR-3163, hsa-miR-3185, hsa-miR-3199, hsa-miR-32-3p, hsa-miR-33a-3p, hsa-miR-340-3p, hsa-miR-362-3p, hsa-miR-362-5p, hsa-miR-365a-3p, hsa-miR-3666, hsa-miR-369-3p, hsa-miR-370-3p, hsa-miR-371a-3p, hsa-miR-372-3p, hsa-miR-373-3p,
hsa-miR-374a-3p, hsa-miR-374b-3p, hsa-miR-378a-5p, hsa-miR-378b, hsa-miR-378c, hsa-miR-378d, hsa-miR-378e, hsa-miR-378f, hsa-miR-378h, hsa-miR-378i, hsa-miR-381-3p, hsa-miR-409-5p, hsa-miR-411-3p, hsa-miR-422a, hsa-miR-424-3p, hsa-miR-424-5p, hsa-miR-4251, hsa-miR-4252, hsa-miR-4264, hsa-miR-4270, hsa-miR-4274, hsa-miR-4282, hsa-miR-4287, hsa-miR-429, hsa-miR-4295,
hsa-miR-4307, hsa-miR-432-3p, hsa-miR-4458, hsa-miR-452-3p, hsa-miR-454-3p, hsa-miR-4676-3p, hsa-miR-488-3p, hsa-miR-491-3p, hsa-miR-494-3p, hsa-miR-495-3p, hsa-miR-497-3p, hsa-miR-501-3p, hsa-miR-503-3p, hsa-miR-518a-3p, hsa-miR-519a-3p, hsa-miR-519b-3p, hsa-miR-519c-3p, hsa-miR-519d-3p, hsa-miR-520a-3p, hsa-miR-520b-3p, hsa-miR-520c-3p, hsa-miR-520d-3p, hsa-miR-520e-3p, hsa-miR-520g-3p, hsa-miR-520h,
hsa-miR-522-3p, hsa-miR-524-3p, hsa-miR-525-3p, hsa-miR-526b-3p, hsa-miR-527, hsa-miR-539-5p, hsa-miR-545-3p, hsa-miR-548a-3p, hsa-miR-548c-3p, hsa-miR-548e-3p, hsa-miR-548f-3p, hsa-miR-548g-3p, hsa-miR-548m, hsa-miR-548o-3p, hsa-miR-548p, hsa-miR-548s, hsa-miR-548t-5p, hsa-miR-5590-3p, hsa-miR-5688, hsa-miR-570-3p, hsa-miR-574-3p, hsa-miR-579-3p, hsa-miR-600, hsa-miR-605-5p, hsa-miR-607,
hsa-miR-609, hsa-miR-622, hsa-miR-623, hsa-miR-624-3p, hsa-miR-630, hsa-miR-664a-3p, hsa-miR-6835-3p, hsa-miR-6838-5p, hsa-miR-6893-3p, hsa-miR-7-1-3p, hsa-miR-7-2-3p, hsa-miR-708-3p, hsa-miR-711, hsa-miR-758-3p, hsa-miR-759, hsa-miR-875-3p, hsa-miR-876-3p, hsa-miR-877-3p, hsa-miR-892b, hsa-miR-892c-3p, hsa-miR-9-3p, hsa-miR-922, hsa-miR-92a-1-5p, hsa-miR-92b-3p, hsa-miR-93-3p,
hsa-miR-936, hsa-miR-944, hsa-miR-96-3p
